Factor: HIF1A (hypoxia inducible factor 1 subunit alpha) (part 3 of 9)
Species: Homo sapiens
Database: GTRD 20.06
Method: at least one ChIP-seq meta-cluster of the factor in the promoter, -1000 to +100 bp from the transcription start site

Bound genes, continued:
DNAAF5, DNAAF8, DNAAF9, DNAH11, DNAH12, DNAH14, DNAH17, DNAH2, DNAH3, DNAH5, DNAH6, DNAH7, DNAI1, DNAI3, DNAI4, DNAI7, DNAJA1, DNAJA1P2, DNAJA2, DNAJA2-DT, DNAJA3, DNAJA4, DNAJA4-DT, DNAJB1, DNAJB11,
DNAJB12, DNAJB13, DNAJB14, DNAJB2, DNAJB4, DNAJB5, DNAJB5-DT, DNAJB6, DNAJB9, DNAJC1, DNAJC10, DNAJC11, DNAJC12, DNAJC13, DNAJC14, DNAJC16, DNAJC17, DNAJC18, DNAJC19, DNAJC2, DNAJC21, DNAJC22, DNAJC24, DNAJC25, DNAJC25-GNG10,
DNAJC27, DNAJC27-AS1, DNAJC28, DNAJC3, DNAJC3-DT, DNAJC30, DNAJC4, DNAJC5, DNAJC5B, DNAJC6, DNAJC7, DNAJC8, DNAJC9, DNAJC9-AS1, DNAL1, DNAL4, DNALI1, DNASE1, DNASE1L1, DNASE1L3, DNASE2, DNASE2B, DNER, DNHD1, DNLZ,
DNM1, DNM1L, DNM2, DNM3, DNM3-IT1, DNMBP, DNMBP-AS1, DNMT1, DNMT3A, DNMT3B, DNPEP, DNPEP-AS1, DNPH1, DNTTIP1, DNTTIP2, DOC2A, DOC2B, DOCK1, DOCK10, DOCK11, DOCK2, DOCK3, DOCK4, DOCK5, DOCK6,
DOCK7, DOCK7-DT, DOCK8, DOCK9, DOHH, DOK1, DOK4, DOK5, DOK7, DOLK, DOLPP1, DONSON, DOP1A, DOP1B, DORIP1, DOT1L, DPAGT1, DPCD, DPF1, DPF2, DPF3, DPH1, DPH2, DPH3, DPH5,
DPH5-DT, DPH6, DPH6-DT, DPH7, DPM1, DPM2, DPM3, DPP10, DPP10-AS1, DPP3, DPP4, DPP7, DPP8, DPP9, DPPA3P9, DPY19L1, DPY19L2, DPY19L2P1, DPY19L2P2, DPY19L2P3, DPY19L2P4, DPY19L3, DPY19L3-DT, DPY19L4, DPY30,
DPYD, DPYS, DPYSL2, DPYSL3, DPYSL4, DPYSL5, DQX1, DR1, DRAM1, DRAM2, DRAP1, DRAXIN, DRC10, DRC12, DRC2, DRC3, DRC4, DRC5, DRC7, DRC8, DRC9, DRD1, DRD2, DRD3, DRG1,
DRG2, DRGX, DROSHA, DRP2, DSC2, DSC3, DSCAM-AS1, DSCAM-IT1, DSCAML1, DSCC1, DSCR9, DSE, DSEL, DSEL-AS1, DSG1, DSG1-AS1, DSG2, DSN1, DSP, DSP-AS1, DST, DSTN, DSTYK, DTD1, DTD2,
DTHD1, DTL, DTNA, DTNA-AS1, DTNB, DTNBP1, DTWD1, DTWD2, DTX1, DTX3, DTX3L, DTX4, DTYMK, DUBR, DUOX1, DUOX2, DUOXA1, DUOXA2, DUS1L, DUS2, DUS3L, DUS4L, DUSP1, DUSP10, DUSP11,
DUSP12, DUSP13B, DUSP14, DUSP15, DUSP16, DUSP18, DUSP19, DUSP2, DUSP21, DUSP22, DUSP23, DUSP28, DUSP29, DUSP3, DUSP4, DUSP5, DUSP6, DUSP7, DUSP8, DUSP9, DUT, DUT-AS1, DUX4L17, DUX4L18, DUX4L26,
DUXAP1, DVL1, DVL2, DVL3, DXO, DYM, DYNC1H1, DYNC1I1, DYNC1I2, DYNC1LI1, DYNC1LI2, DYNC1LI2-DT, DYNC2H1, DYNC2I1, DYNC2I2, DYNC2LI1, DYNLL1, DYNLL2, DYNLL2-DT, DYNLRB1, DYNLRB2, DYNLT1, DYNLT2, DYNLT2B, DYNLT3,
DYNLT4, DYRK1A, DYRK1B, DYRK2, DYRK3, DYRK3-AS1, DYRK4, DYSF, DZANK1, DZIP1, DZIP1L, DZIP3, E2F1, E2F2, E2F3, E2F4, E2F5, E2F6, E2F7, E2F8, E4F1, EAF1, EAF2, EAPP, EARS2,
EBAG9, EBF1, EBF2, EBF3, EBF4, EBLN3P, EBNA1BP2, EBP, EBPL, ECD, ECE1, ECE2, ECH1, ECHDC1, ECHDC2, ECHS1, ECI1, ECI2, ECI2-DT, ECM1, ECPAS, ECSIT, ECT2, EDA, EDAR,
EDARADD, EDC3, EDC4, EDDM3A, EDEM1, EDEM2, EDEM3, EDF1, EDIL3, EDIL3-DT, EDN1, EDN2, EDNRA, EDRF1, EDRF1-DT, EEA1, EED, EEF1A1, EEF1A1P20, EEF1A1P23, EEF1A1P34, EEF1A1P45, EEF1A1P46, EEF1A2, EEF1AKMT1,
EEF1AKMT2, EEF1AKMT3, EEF1B2, EEF1B2P5, EEF1D, EEF1DP7, EEF1E1, EEF1G, EEF2, EEF2K, EEF2KMT, EEFSEC, EEIG1, EEIG2, EEPD1, EFCAB10, EFCAB11, EFCAB12, EFCAB13, EFCAB14, EFCAB14-AS1, EFCAB3, EFCAB5, EFCAB6, EFCAB6-DT,
EFCAB7, EFEMP1, EFEMP2, EFHB, EFHC1, EFHD1, EFHD2, EFL1, EFNA1, EFNA2, EFNA3, EFNA4, EFNA4-EFNA3, EFNA5, EFNB1, EFNB2, EFNB3, EFR3A, EFR3B, EFTUD2, EGF, EGFL7, EGFLAM, EGFLAM-AS2, EGFLAM-AS5,
EGFR, EGILA, EGLN1, EGLN2, EGLN3, EGOT, EGR1, EGR2, EGR3, EGR4, EHBP1, EHBP1-AS1, EHBP1L1, EHD1, EHD2, EHD3, EHD4, EHF, EHHADH, EHMT1, EHMT2, EI24, EID1, EID2B, EID3,
EIF1, EIF1AD, EIF1AX, EIF1AY, EIF1B, EIF2A, EIF2AK1, EIF2AK2, EIF2AK3, EIF2AK3-DT, EIF2AK4, EIF2AP4, EIF2B1, EIF2B2, EIF2B3, EIF2B4, EIF2B5, EIF2D, EIF2S1, EIF2S2, EIF2S3, EIF3A, EIF3B, EIF3D, EIF3E,
EIF3EP3, EIF3F, EIF3G, EIF3H, EIF3I, EIF3IP1, EIF3J, EIF3J-DT, EIF3K, EIF3L, EIF3M, EIF4A1, EIF4A1P12, EIF4A2, EIF4A3, EIF4B, EIF4BP4, EIF4E, EIF4E1B, EIF4E2, EIF4E3, EIF4EBP1, EIF4EBP2, EIF4EBP3, EIF4ENIF1,
EIF4G1, EIF4G2, EIF4G3, EIF4H, EIF5, EIF5A, EIF5A2, EIF5AL1, EIF5B, EIF6, EIPR1, ELAC1, ELAC2, ELANE, ELAPOR1, ELAPOR2, ELAVL1, ELAVL2, ELAVL4, ELF1, ELF2, ELF3, ELF4, ELF5, ELFN1-AS1,
ELFN2, ELK1, ELK2AP, ELK3, ELK4, ELL, ELL2, ELL3, ELMO1, ELMO1-AS1, ELMO2, ELMO3, ELMOD1, ELMOD2, ELMOD3, ELN, ELN-AS1, ELOA, ELOA-AS1, ELOB, ELOBP1, ELOC, ELOF1, ELOVL1, ELOVL2,
ELOVL2-AS1, ELOVL3, ELOVL4, ELOVL5, ELOVL6, ELOVL7, ELP1, ELP2, ELP3, ELP4, ELP5, ELP6, EMBP1, EMC1, EMC1-AS1, EMC10, EMC2, EMC3, EMC4, EMC6, EMC7, EMC8, EMC9, EMD, EME1,
EME2, EMG1, EMG1-1, EMILIN2, EML1, EML2, EML2-AS1, EML3, EML4, EML5, EML6, EMP1, EMP2, EMP3, EMSY, EMSY-DT, EMX1, EMX2OS, EN1, EN2, EN2-DT, ENAH, ENAM, ENC1, ENDOD1,
ENDOG, ENDOV, ENGASE, ENHO, ENKD1, ENKUR, ENO1, ENO1-AS1, ENO2, ENO3, ENO4, ENOPH1, ENOSF1, ENOX1, ENOX2, ENPP1, ENPP2, ENPP3, ENPP4, ENPP5, ENPP6, ENSA, ENSG00000004866, ENSG00000063587, ENSG00000064489,
ENSG00000100101, ENSG00000105793, ENSG00000105889, ENSG00000106540, ENSG00000108958, ENSG00000111671, ENSG00000111780, ENSG00000111850, ENSG00000112541, ENSG00000115239, ENSG00000116957, ENSG00000118990, ENSG00000119812, ENSG00000120341, ENSG00000120709, ENSG00000124097, ENSG00000124224, ENSG00000124593, ENSG00000125695, ENSG00000126861, ENSG00000130703, ENSG00000132204, ENSG00000132832, ENSG00000133961, ENSG00000137843,
ENSG00000139323, ENSG00000139656, ENSG00000140650, ENSG00000141858, ENSG00000141979, ENSG00000142539, ENSG00000144455, ENSG00000144785, ENSG00000145075, ENSG00000145391, ENSG00000145979, ENSG00000146147, ENSG00000148362, ENSG00000149557, ENSG00000150076, ENSG00000151067, ENSG00000151327, ENSG00000152926, ENSG00000154874, ENSG00000156273, ENSG00000158169, ENSG00000158747, ENSG00000159216, ENSG00000159239, ENSG00000159712,
ENSG00000162840, ENSG00000163156, ENSG00000163602, ENSG00000164053, ENSG00000164393, ENSG00000165121, ENSG00000166272, ENSG00000166848, ENSG00000167459, ENSG00000167774, ENSG00000167807, ENSG00000168746, ENSG00000168852, ENSG00000169084, ENSG00000169093, ENSG00000169253, ENSG00000170089, ENSG00000170919, ENSG00000171570, ENSG00000171714, ENSG00000172014, ENSG00000173366, ENSG00000174495, ENSG00000174840, ENSG00000175170,
ENSG00000175779, ENSG00000176124, ENSG00000176222, ENSG00000176510, ENSG00000176654, ENSG00000176659, ENSG00000176700, ENSG00000176912, ENSG00000176933, ENSG00000177173, ENSG00000177337, ENSG00000177418, ENSG00000177738, ENSG00000177770, ENSG00000177822, ENSG00000178596, ENSG00000178636, ENSG00000178734, ENSG00000178882, ENSG00000179038, ENSG00000179082, ENSG00000179101, ENSG00000179277, ENSG00000179362, ENSG00000180071,
ENSG00000180189, ENSG00000180385, ENSG00000180663, ENSG00000180867, ENSG00000181135, ENSG00000181222, ENSG00000181227, ENSG00000181741, ENSG00000182057, ENSG00000182230, ENSG00000182257, ENSG00000182621, ENSG00000182814, ENSG00000183148, ENSG00000183514, ENSG00000183674, ENSG00000184012, ENSG00000184188, ENSG00000184220, ENSG00000184414, ENSG00000184423, ENSG00000184617, ENSG00000185031, ENSG00000185168, ENSG00000185607,
ENSG00000186184, ENSG00000186301, ENSG00000186369, ENSG00000186448, ENSG00000186493, ENSG00000186854, ENSG00000187172, ENSG00000187481, ENSG00000187534, ENSG00000187589, ENSG00000187695, ENSG00000187762, ENSG00000187870, ENSG00000188002, ENSG00000188185, ENSG00000188223, ENSG00000188280, ENSG00000188365, ENSG00000188459, ENSG00000188850, ENSG00000196085, ENSG00000196096, ENSG00000196295, ENSG00000196605, ENSG00000196741,
ENSG00000196826, ENSG00000196933, ENSG00000196951, ENSG00000197099, ENSG00000197182, ENSG00000197536, ENSG00000197582, ENSG00000197912, ENSG00000197943, ENSG00000198106, ENSG00000198211, ENSG00000198406, ENSG00000198948, ENSG00000199831, ENSG00000199975, ENSG00000200084, ENSG00000201308, ENSG00000201510, ENSG00000201592, ENSG00000201882, ENSG00000202360, ENSG00000203307, ENSG00000203321, ENSG00000203413, ENSG00000203441,
ENSG00000203462, ENSG00000203497, ENSG00000203546, ENSG00000203706, ENSG00000203709, ENSG00000203761, ENSG00000203804, ENSG00000204055, ENSG00000204060, ENSG00000204110, ENSG00000204121, ENSG00000204403, ENSG00000204422, ENSG00000204429, ENSG00000204434, ENSG00000204584, ENSG00000204662, ENSG00000204685, ENSG00000204709, ENSG00000204860, ENSG00000205105, ENSG00000205361, ENSG00000205424, ENSG00000205464, ENSG00000205534,
ENSG00000205579, ENSG00000205622, ENSG00000205682, ENSG00000205794, ENSG00000205976, ENSG00000206120, ENSG00000206145, ENSG00000206417, ENSG00000206828, ENSG00000212127, ENSG00000212528, ENSG00000212829, ENSG00000212978, ENSG00000213003, ENSG00000213032, ENSG00000213148, ENSG00000213160, ENSG00000213197, ENSG00000213204, ENSG00000213228, ENSG00000213236, ENSG00000213239, ENSG00000213297, ENSG00000213301, ENSG00000213352,
ENSG00000213509, ENSG00000213514, ENSG00000213525, ENSG00000213606, ENSG00000213644, ENSG00000213650, ENSG00000213673, ENSG00000213724, ENSG00000213731, ENSG00000213772, ENSG00000213786, ENSG00000213875, ENSG00000213888, ENSG00000213904, ENSG00000213999, ENSG00000214077, ENSG00000214106, ENSG00000214111, ENSG00000214125, ENSG00000214145, ENSG00000214244, ENSG00000214265, ENSG00000214289, ENSG00000214347, ENSG00000214369,
ENSG00000214380, ENSG00000214433, ENSG00000214439, ENSG00000214533, ENSG00000214546, ENSG00000214559, ENSG00000214581, ENSG00000214761, ENSG00000214796, ENSG00000214826, ENSG00000214853, ENSG00000214900, ENSG00000214999, ENSG00000215006, ENSG00000215067, ENSG00000215093, ENSG00000215105, ENSG00000215110, ENSG00000215146, ENSG00000215154, ENSG00000215156, ENSG00000215158, ENSG00000215177, ENSG00000215184, ENSG00000215296,
ENSG00000215367, ENSG00000215440, ENSG00000215447, ENSG00000215452, ENSG00000215464, ENSG00000215483, ENSG00000215486, ENSG00000215589, ENSG00000215790, ENSG00000215838, ENSG00000215878, ENSG00000216331, ENSG00000216364, ENSG00000216378, ENSG00000216519, ENSG00000216621, ENSG00000216775, ENSG00000216811, ENSG00000216813, ENSG00000216835, ENSG00000216966, ENSG00000217041, ENSG00000217372, ENSG00000217585, ENSG00000217643,
ENSG00000217801, ENSG00000217825, ENSG00000217862, ENSG00000217897, ENSG00000218048, ENSG00000218143, ENSG00000218175, ENSG00000218180, ENSG00000218187, ENSG00000218198, ENSG00000218261, ENSG00000218313, ENSG00000218483, ENSG00000218574, ENSG00000218586, ENSG00000218672, ENSG00000218748, ENSG00000218792, ENSG00000218996, ENSG00000219027, ENSG00000219368, ENSG00000219491, ENSG00000219608, ENSG00000219986, ENSG00000219993,
ENSG00000220130, ENSG00000220347, ENSG00000220412, ENSG00000220483, ENSG00000220515, ENSG00000220804, ENSG00000221753, ENSG00000221990, ENSG00000222386, ENSG00000222397, ENSG00000222439, ENSG00000222515, ENSG00000222895, ENSG00000223006, ENSG00000223349, ENSG00000223398, ENSG00000223416, ENSG00000223452, ENSG00000223470, ENSG00000223473, ENSG00000223475, ENSG00000223478, ENSG00000223485, ENSG00000223503, ENSG00000223508,
ENSG00000223509, ENSG00000223546, ENSG00000223559, ENSG00000223615, ENSG00000223620, ENSG00000223628, ENSG00000223635, ENSG00000223653, ENSG00000223679, ENSG00000223704, ENSG00000223725, ENSG00000223734, ENSG00000223741, ENSG00000223745, ENSG00000223768, ENSG00000223797, ENSG00000223799, ENSG00000223813, ENSG00000223815, ENSG00000223828, ENSG00000223847, ENSG00000223899, ENSG00000223935, ENSG00000224032, ENSG00000224043,
ENSG00000224063, ENSG00000224086, ENSG00000224092, ENSG00000224093, ENSG00000224110, ENSG00000224144, ENSG00000224157, ENSG00000224167, ENSG00000224187, ENSG00000224311, ENSG00000224321, ENSG00000224358, ENSG00000224361, ENSG00000224367, ENSG00000224407, ENSG00000224415, ENSG00000224418, ENSG00000224441, ENSG00000224447, ENSG00000224452, ENSG00000224459, ENSG00000224465, ENSG00000224467, ENSG00000224479, ENSG00000224490,
ENSG00000224505, ENSG00000224535, ENSG00000224579, ENSG00000224614, ENSG00000224616, ENSG00000224640, ENSG00000224647, ENSG00000224666, ENSG00000224671, ENSG00000224680, ENSG00000224685, ENSG00000224711, ENSG00000224713, ENSG00000224719, ENSG00000224727, ENSG00000224730, ENSG00000224758, ENSG00000224786, ENSG00000224830, ENSG00000224886, ENSG00000224887, ENSG00000224896, ENSG00000224897, ENSG00000224933, ENSG00000224948,
ENSG00000224987, ENSG00000224988, ENSG00000225039, ENSG00000225046, ENSG00000225063, ENSG00000225099, ENSG00000225122, ENSG00000225138, ENSG00000225142, ENSG00000225173, ENSG00000225205, ENSG00000225216, ENSG00000225259, ENSG00000225264, ENSG00000225302, ENSG00000225355, ENSG00000225365, ENSG00000225398, ENSG00000225407, ENSG00000225427, ENSG00000225446, ENSG00000225473, ENSG00000225506, ENSG00000225511, ENSG00000225513,
ENSG00000225521, ENSG00000225552, ENSG00000225561, ENSG00000225574, ENSG00000225640, ENSG00000225642, ENSG00000225650, ENSG00000225675, ENSG00000225681, ENSG00000225711, ENSG00000225720, ENSG00000225727, ENSG00000225730, ENSG00000225746, ENSG00000225760, ENSG00000225770, ENSG00000225774, ENSG00000225777, ENSG00000225797, ENSG00000225803, ENSG00000225806, ENSG00000225807, ENSG00000225832, ENSG00000225850, ENSG00000225880,
ENSG00000225885, ENSG00000225905, ENSG00000225914, ENSG00000225938, ENSG00000225943, ENSG00000225969, ENSG00000225975, ENSG00000225978, ENSG00000225979, ENSG00000225981, ENSG00000226054, ENSG00000226067, ENSG00000226133, ENSG00000226191, ENSG00000226193, ENSG00000226200, ENSG00000226213, ENSG00000226239, ENSG00000226253, ENSG00000226324, ENSG00000226330, ENSG00000226355, ENSG00000226364, ENSG00000226386, ENSG00000226419,
ENSG00000226435, ENSG00000226440, ENSG00000226445, ENSG00000226465, ENSG00000226472, ENSG00000226473, ENSG00000226510, ENSG00000226515, ENSG00000226557, ENSG00000226570, ENSG00000226580, ENSG00000226604, ENSG00000226644, ENSG00000226652, ENSG00000226659, ENSG00000226683, ENSG00000226744, ENSG00000226747, ENSG00000226756, ENSG00000226803, ENSG00000226819, ENSG00000226822, ENSG00000226853, ENSG00000226856, ENSG00000226864,
ENSG00000226886, ENSG00000226900, ENSG00000226905, ENSG00000226912, ENSG00000226933, ENSG00000226942, ENSG00000226944, ENSG00000226945, ENSG00000226954, ENSG00000226964, ENSG00000226965, ENSG00000226968, ENSG00000226986, ENSG00000227004, ENSG00000227014, ENSG00000227028, ENSG00000227036, ENSG00000227038, ENSG00000227064, ENSG00000227078, ENSG00000227110, ENSG00000227120, ENSG00000227141, ENSG00000227177, ENSG00000227203,
ENSG00000227227, ENSG00000227245, ENSG00000227248, ENSG00000227271, ENSG00000227295, ENSG00000227313, ENSG00000227361, ENSG00000227379, ENSG00000227397, ENSG00000227398, ENSG00000227406, ENSG00000227438, ENSG00000227440, ENSG00000227482, ENSG00000227486, ENSG00000227492, ENSG00000227497, ENSG00000227515, ENSG00000227540, ENSG00000227543, ENSG00000227589, ENSG00000227634, ENSG00000227663, ENSG00000227671, ENSG00000227702,
ENSG00000227722, ENSG00000227753, ENSG00000227758, ENSG00000227762, ENSG00000227773, ENSG00000227775, ENSG00000227785, ENSG00000227790, ENSG00000227799, ENSG00000227803, ENSG00000227817, ENSG00000227836, ENSG00000227873, ENSG00000227907, ENSG00000227910, ENSG00000227925, ENSG00000227946, ENSG00000227953, ENSG00000227959, ENSG00000228015, ENSG00000228043, ENSG00000228054, ENSG00000228065, ENSG00000228078, ENSG00000228081,
ENSG00000228111, ENSG00000228144, ENSG00000228174, ENSG00000228175, ENSG00000228201, ENSG00000228211, ENSG00000228236, ENSG00000228242, ENSG00000228252, ENSG00000228262, ENSG00000228265, ENSG00000228274, ENSG00000228288, ENSG00000228293, ENSG00000228312, ENSG00000228318, ENSG00000228323, ENSG00000228327, ENSG00000228340, ENSG00000228350, ENSG00000228393, ENSG00000228404, ENSG00000228420, ENSG00000228432, ENSG00000228437,
ENSG00000228459, ENSG00000228485, ENSG00000228506, ENSG00000228512, ENSG00000228532, ENSG00000228543, ENSG00000228616, ENSG00000228624, ENSG00000228667, ENSG00000228695, ENSG00000228700, ENSG00000228709, ENSG00000228737, ENSG00000228750, ENSG00000228782, ENSG00000228791, ENSG00000228798, ENSG00000228801, ENSG00000228814, ENSG00000228817, ENSG00000228839, ENSG00000228848, ENSG00000228903, ENSG00000228917, ENSG00000228918,
ENSG00000228933, ENSG00000228956, ENSG00000228957, ENSG00000228960, ENSG00000228962, ENSG00000229052, ENSG00000229068, ENSG00000229093, ENSG00000229143, ENSG00000229167, ENSG00000229204, ENSG00000229213, ENSG00000229259, ENSG00000229273, ENSG00000229276, ENSG00000229291, ENSG00000229299, ENSG00000229325, ENSG00000229386, ENSG00000229388, ENSG00000229399, ENSG00000229437, ENSG00000229447, ENSG00000229473, ENSG00000229498,
ENSG00000229539, ENSG00000229550, ENSG00000229559, ENSG00000229582, ENSG00000229647, ENSG00000229652, ENSG00000229666, ENSG00000229672, ENSG00000229694, ENSG00000229703, ENSG00000229715, ENSG00000229747, ENSG00000229766, ENSG00000229782, ENSG00000229815, ENSG00000229853, ENSG00000229862, ENSG00000229878, ENSG00000229900, ENSG00000229922, ENSG00000229931, ENSG00000229947, ENSG00000229970, ENSG00000229988, ENSG00000229989,
ENSG00000230021, ENSG00000230024, ENSG00000230056, ENSG00000230061, ENSG00000230084, ENSG00000230091, ENSG00000230098, ENSG00000230104, ENSG00000230124, ENSG00000230137, ENSG00000230157, ENSG00000230161, ENSG00000230165, ENSG00000230185, ENSG00000230198, ENSG00000230201, ENSG00000230216, ENSG00000230227, ENSG00000230309, ENSG00000230310, ENSG00000230313, ENSG00000230337, ENSG00000230338, ENSG00000230355, ENSG00000230373,
ENSG00000230385, ENSG00000230400, ENSG00000230438, ENSG00000230492, ENSG00000230500, ENSG00000230530, ENSG00000230533, ENSG00000230551, ENSG00000230555, ENSG00000230564, ENSG00000230570, ENSG00000230618, ENSG00000230630, ENSG00000230641, ENSG00000230647, ENSG00000230658, ENSG00000230690, ENSG00000230695, ENSG00000230710, ENSG00000230731, ENSG00000230783, ENSG00000230796, ENSG00000230821, ENSG00000230833, ENSG00000230845,
ENSG00000230860, ENSG00000230866, ENSG00000230882, ENSG00000230910, ENSG00000230955, ENSG00000230990, ENSG00000230992, ENSG00000231034, ENSG00000231060, ENSG00000231113, ENSG00000231150, ENSG00000231154, ENSG00000231160, ENSG00000231170, ENSG00000231187, ENSG00000231188, ENSG00000231207, ENSG00000231208, ENSG00000231210, ENSG00000231240, ENSG00000231276, ENSG00000231294, ENSG00000231304, ENSG00000231362, ENSG00000231369,
ENSG00000231417, ENSG00000231424, ENSG00000231441, ENSG00000231468, ENSG00000231470, ENSG00000231510, ENSG00000231516, ENSG00000231534, ENSG00000231547, ENSG00000231566, ENSG00000231584, ENSG00000231588, ENSG00000231612, ENSG00000231622, ENSG00000231646, ENSG00000231648, ENSG00000231703, ENSG00000231711, ENSG00000231723, ENSG00000231744, ENSG00000231747, ENSG00000231770, ENSG00000231793, ENSG00000231795, ENSG00000231802,
ENSG00000231840, ENSG00000231856, ENSG00000231881, ENSG00000231909, ENSG00000231916, ENSG00000231920, ENSG00000231922, ENSG00000231926, ENSG00000231933, ENSG00000231961, ENSG00000231991, ENSG00000232022, ENSG00000232024, ENSG00000232044, ENSG00000232059, ENSG00000232065, ENSG00000232073, ENSG00000232090, ENSG00000232098, ENSG00000232104, ENSG00000232115, ENSG00000232117, ENSG00000232121, ENSG00000232202, ENSG00000232238,
ENSG00000232298, ENSG00000232352, ENSG00000232412, ENSG00000232445, ENSG00000232480, ENSG00000232493, ENSG00000232504, ENSG00000232505, ENSG00000232532, ENSG00000232554, ENSG00000232599, ENSG00000232606, ENSG00000232675, ENSG00000232698, ENSG00000232725, ENSG00000232727, ENSG00000232734, ENSG00000232736, ENSG00000232756, ENSG00000232787, ENSG00000232788, ENSG00000232807, ENSG00000232809, ENSG00000232874, ENSG00000232887,
ENSG00000232901, ENSG00000232903, ENSG00000232909, ENSG00000232912, ENSG00000232947, ENSG00000232979, ENSG00000232983, ENSG00000233008, ENSG00000233058, ENSG00000233081, ENSG00000233098, ENSG00000233108, ENSG00000233117, ENSG00000233124, ENSG00000233143, ENSG00000233189, ENSG00000233203, ENSG00000233225, ENSG00000233235, ENSG00000233246, ENSG00000233255, ENSG00000233263, ENSG00000233270, ENSG00000233275, ENSG00000233313,
ENSG00000233333, ENSG00000233352, ENSG00000233396, ENSG00000233437, ENSG00000233483, ENSG00000233487, ENSG00000233491, ENSG00000233492, ENSG00000233499, ENSG00000233509, ENSG00000233545, ENSG00000233547, ENSG00000233557, ENSG00000233583, ENSG00000233613, ENSG00000233639, ENSG00000233643, ENSG00000233684, ENSG00000233691, ENSG00000233705, ENSG00000233720, ENSG00000233723, ENSG00000233730, ENSG00000233747, ENSG00000233766,
ENSG00000233778, ENSG00000233792, ENSG00000233797, ENSG00000233806, ENSG00000233825, ENSG00000233832, ENSG00000233836, ENSG00000233858, ENSG00000233868, ENSG00000233871, ENSG00000233891, ENSG00000233918, ENSG00000233928, ENSG00000233937, ENSG00000233975, ENSG00000234062, ENSG00000234076, ENSG00000234102, ENSG00000234107, ENSG00000234117, ENSG00000234142, ENSG00000234174, ENSG00000234177, ENSG00000234192, ENSG00000234193,
ENSG00000234233, ENSG00000234279, ENSG00000234282, ENSG00000234323, ENSG00000234336, ENSG00000234350, ENSG00000234352, ENSG00000234406, ENSG00000234419, ENSG00000234489, ENSG00000234494, ENSG00000234496, ENSG00000234509, ENSG00000234518, ENSG00000234556, ENSG00000234571, ENSG00000234590, ENSG00000234614, ENSG00000234636, ENSG00000234678, ENSG00000234680, ENSG00000234685, ENSG00000234688, ENSG00000234690, ENSG00000234695,
ENSG00000234775, ENSG00000234784, ENSG00000234800, ENSG00000234811, ENSG00000234816, ENSG00000234832, ENSG00000234928, ENSG00000234946, ENSG00000234967, ENSG00000235010, ENSG00000235013, ENSG00000235021, ENSG00000235035, ENSG00000235042, ENSG00000235045, ENSG00000235079, ENSG00000235083, ENSG00000235084, ENSG00000235088, ENSG00000235151, ENSG00000235159, ENSG00000235166, ENSG00000235214, ENSG00000235237, ENSG00000235280,
ENSG00000235286, ENSG00000235354, ENSG00000235369, ENSG00000235371, ENSG00000235390, ENSG00000235408, ENSG00000235420, ENSG00000235491, ENSG00000235497, ENSG00000235501, ENSG00000235525, ENSG00000235549, ENSG00000235559, ENSG00000235586, ENSG00000235619, ENSG00000235647, ENSG00000235665, ENSG00000235685, ENSG00000235705, ENSG00000235743, ENSG00000235785, ENSG00000235790, ENSG00000235819, ENSG00000235848, ENSG00000235857,
ENSG00000235901, ENSG00000235910, ENSG00000235911, ENSG00000235924, ENSG00000235930, ENSG00000235944, ENSG00000235959, ENSG00000235964, ENSG00000236008, ENSG00000236012, ENSG00000236021, ENSG00000236068, ENSG00000236107, ENSG00000236136, ENSG00000236153, ENSG00000236200, ENSG00000236208, ENSG00000236255, ENSG00000236258, ENSG00000236269, ENSG00000236307, ENSG00000236318, ENSG00000236333, ENSG00000236347, ENSG00000236352,
ENSG00000236375, ENSG00000236378, ENSG00000236405, ENSG00000236420, ENSG00000236473, ENSG00000236474, ENSG00000236476, ENSG00000236504, ENSG00000236514, ENSG00000236519, ENSG00000236527, ENSG00000236535, ENSG00000236538, ENSG00000236591, ENSG00000236596, ENSG00000236603, ENSG00000236617, ENSG00000236621, ENSG00000236658, ENSG00000236677, ENSG00000236731, ENSG00000236750, ENSG00000236751, ENSG00000236790, ENSG00000236797,
ENSG00000236816, ENSG00000236822, ENSG00000236827, ENSG00000236869, ENSG00000236894, ENSG00000236908, ENSG00000236936, ENSG00000236944, ENSG00000236993, ENSG00000237004, ENSG00000237005, ENSG00000237008, ENSG00000237021, ENSG00000237054, ENSG00000237073, ENSG00000237094, ENSG00000237126, ENSG00000237138, ENSG00000237154, ENSG00000237166, ENSG00000237193, ENSG00000237194, ENSG00000237236, ENSG00000237259, ENSG00000237268,
ENSG00000237276, ENSG00000237298, ENSG00000237301, ENSG00000237352, ENSG00000237389, ENSG00000237436, ENSG00000237438, ENSG00000237494, ENSG00000237499, ENSG00000237517, ENSG00000237557, ENSG00000237637, ENSG00000237687, ENSG00000237753, ENSG00000237775, ENSG00000237786, ENSG00000237797, ENSG00000237854, ENSG00000237864, ENSG00000237879, ENSG00000237892, ENSG00000237938, ENSG00000237945, ENSG00000237961, ENSG00000237964,
ENSG00000237978, ENSG00000237980, ENSG00000238022, ENSG00000238029, ENSG00000238045, ENSG00000238058, ENSG00000238063, ENSG00000238077, ENSG00000238085, ENSG00000238123, ENSG00000238141, ENSG00000238143, ENSG00000238166, ENSG00000238221, ENSG00000238249, ENSG00000238266, ENSG00000238275, ENSG00000238279, ENSG00000238287, ENSG00000238290, ENSG00000238837, ENSG00000239112, ENSG00000239280, ENSG00000239332, ENSG00000239435,
ENSG00000239445, ENSG00000239523, ENSG00000239544, ENSG00000239569, ENSG00000239793, ENSG00000239828, ENSG00000239873, ENSG00000239899, ENSG00000239911, ENSG00000239917, ENSG00000239926, ENSG00000239944, ENSG00000239969, ENSG00000239985, ENSG00000240002, ENSG00000240006, ENSG00000240050, ENSG00000240063, ENSG00000240097, ENSG00000240163, ENSG00000240216, ENSG00000240375, ENSG00000240427, ENSG00000240429, ENSG00000240524,
ENSG00000240652, ENSG00000240766, ENSG00000240790, ENSG00000240875, ENSG00000241143, ENSG00000241146, ENSG00000241202, ENSG00000241305, ENSG00000241334, ENSG00000241383, ENSG00000241397, ENSG00000241434, ENSG00000241456, ENSG00000241526, ENSG00000241621, ENSG00000241622, ENSG00000241636, ENSG00000241690, ENSG00000241754, ENSG00000241767, ENSG00000241790, ENSG00000241907, ENSG00000241990, ENSG00000242073, ENSG00000242136,
ENSG00000242147, ENSG00000242154, ENSG00000242162, ENSG00000242206, ENSG00000242242, ENSG00000242246, ENSG00000242267, ENSG00000242272, ENSG00000242324, ENSG00000242337, ENSG00000242440, ENSG00000242507, ENSG00000242598, ENSG00000242613, ENSG00000242759, ENSG00000242770, ENSG00000242816, ENSG00000242849, ENSG00000242911, ENSG00000243023, ENSG00000243024, ENSG00000243044, ENSG00000243193, ENSG00000243243, ENSG00000243251,
ENSG00000243280, ENSG00000243300, ENSG00000243347, ENSG00000243453, ENSG00000243479, ENSG00000243491, ENSG00000243495, ENSG00000243501, ENSG00000243694, ENSG00000243705, ENSG00000243730, ENSG00000243766, ENSG00000243864, ENSG00000243939, ENSG00000243981, ENSG00000243993, ENSG00000243995, ENSG00000244036, ENSG00000244086, ENSG00000244153, ENSG00000244167, ENSG00000244198, ENSG00000244239, ENSG00000244255, ENSG00000244265
